Organism: Saccharomyces cerevisiae S288C
Source: Saccharomyces Genome Database phenotype annotations

Genes whose perturbation gives this phenotype (1):
- RIB1 (GTP cyclohydrolase II): overexpression, classical genetics, acidified medium, pH 5.5, elevated resistance to nitrosative stress, based on increased viability in the presence of nitric ox PMID:32265460

Phenotype: resistance to chemicals: increased (NOC-5)
Parent terms: is a resistance to chemicals: increased
